GO term: cytokinetic process
Species: Homo sapiens
Database: Gene Ontology annotations
Description: A cellular process that is involved in cytokinesis (the division of the cytoplasm of a cell and its separation into two daughter cells).
Identifier: GO:0032506
Parent terms: is a cell cycle process; part of cytokinesis
Child terms with annotated genes: assembly of actomyosin apparatus involved in cytokinesis (8); cleavage furrow formation (8); cleavage furrow ingression (2); contractile ring contraction (2); mitotic cytokinetic process (32)
Aspect: biological process
Evidence codes: IBA biological aspect of ancestor; IEA electronic annotation; IMP mutant phenotype

Genes annotated directly (3):
- SPAST (spastin): involved in, IMP PMID:19000169; IEA
- MYH9 (myosin heavy chain 9): involved in, IMP PMID:15774463
- ANXA11 (annexin A11): involved in, IMP PMID:15197175; IBA

Further genes annotated to more specific terms (43):
- ALKBH4 (alkB homolog 4, lysine demethylase)
- ANLN (anillin, actin binding protein)
- ARF1 (ARF GTPase 1)
- AURKB (aurora kinase B)
- CEP55 (centrosomal protein 55)
- CHMP1A (charged multivesicular body protein 1A)
- CHMP1B (charged multivesicular body protein 1B)
- CHMP2A (charged multivesicular body protein 2A)
- CHMP2B (charged multivesicular body protein 2B)
- CHMP3 (charged multivesicular body protein 3)
- CHMP4A (charged multivesicular body protein 4A)
- CHMP4B (charged multivesicular body protein 4B)
- CHMP4BP1 (charged multivesicular body protein 4B pseudogene 1)
- CHMP4C (charged multivesicular body protein 4C)
- CHMP5 (charged multivesicular body protein 5)
- CHMP6 (charged multivesicular body protein 6)
- CHMP7 (charged multivesicular body protein 7)
- CNTROB (centrobin, centriole duplication and spindle assembly protein)
- IQGAP1 (IQ motif containing GTPase activating protein 1)
- IQGAP2 (IQ motif containing GTPase activating protein 2)
- IQGAP3 (IQ motif containing GTPase activating protein 3)
- IST1 (IST1 factor associated with ESCRT-III)
- KIF20A (kinesin family member 20A)
- KLHDC8B (kelch domain containing 8B)
- LUZP1 (leucine zipper protein 1)
- MITD1 (microtubule interacting and trafficking domain containing 1)
- MTMR3 (myotubularin related protein 3)
- MTMR4 (myotubularin related protein 4)
- PDCD6IP (programmed cell death 6 interacting protein)
- PLEC (plectin)
- PLK1 (polo like kinase 1)
- RACGAP1 (Rac GTPase activating protein 1)
- RHOA (ras homolog family member A)
- RTKN (rhotekin)
- SNX18 (sorting nexin 18)
- SNX33 (sorting nexin 33)
- SNX9 (sorting nexin 9)
- SPART (spartin)
- SPIRE1 (spire type actin nucleation factor 1)
- SPIRE2 (spire type actin nucleation factor 2)
- VPS4A (vacuolar protein sorting 4 homolog A)
- VPS4B (vacuolar protein sorting 4 homolog B)
- ZFYVE19 (zinc finger FYVE-type containing 19)
